Organism: Homo sapiens
Source: miEAA, miRWalk GO mature

microRNAs (6):
- hsa-miR-877-5p
- hsa-miR-423-3p
- hsa-miR-93-5p
- hsa-miR-155-5p
- hsa-miR-21-5p
- hsa-miR-1-3p

microRNA set: GO0007023 post chaperonin tubulin folding pathway
